Organism: Homo sapiens
Source: Enrichr library CORUM
Set type: subunits of a protein complex or assembly
Resource: http://mips.helmholtz-muenchen.de/genre/proj/corum/

Genes (31):
- RPS20 (ribosomal protein S20)
- RPS8 (ribosomal protein S8)
- RPS6 (ribosomal protein S6)
- RPS13P2 (ribosomal protein S13 pseudogene 2)
- RPS26P54 (ribosomal protein S26 pseudogene 54)
- RPS28P9 (ribosomal protein S28 pseudogene 9)
- RPS16 (ribosomal protein S16)
- RPS3P3 (ribosomal protein S3 pseudogene 3)
- RPS11P5 (ribosomal protein S11 pseudogene 5)
- RPS5 (ribosomal protein S5)
- RPS18P5 (ribosomal protein S18 pseudogene 5)
- RPS29P16 (ribosomal protein S29 pseudogene 16)
- RPS12P9 (ribosomal protein S12 pseudogene 9)
- RPS10P22 (ribosomal protein S10 pseudogene 22)
- RPS9 (ribosomal protein S9)
- RPS15A (ribosomal protein S15a)
- RPS4XP6 (ribosomal protein S4X pseudogene 6)
- RPSAP61 (ribosomal protein SA pseudogene 61)
- RPS24 (ribosomal protein S24)
- RPS25P8 (ribosomal protein S25 pseudogene 8)
- RPS7 (ribosomal protein S7)
- RPS15 (ribosomal protein S15)
- RPS19P3 (ribosomal protein S19 pseudogene 3)
- FAU (FAU ubiquitin like and ribosomal protein S30 fusion)
- RPS14 (ribosomal protein S14)
- LOC100291837
- RPS3A (ribosomal protein S3A)
- RPS23 (ribosomal protein S23)
- UBB (ubiquitin B)
- RPS17 (ribosomal protein S17)
- RPS2P51 (ribosomal protein S2 pseudogene 51)

Gene list: 40S ribosomal subunit, cytoplasmic (human)
